ulna cartilage condensation
Mus musculus, Alliance of Genome Resources curated wild-type expression

Identifier: EMAPA:18055
Parent terms: is a forelimb cartilage condensation; part of forearm mesenchyme
Aspect: anatomical structure

Genes expressed here (21):
- Spp1 (secreted phosphoprotein 1): (TS22, RNA in situ) PMID:10072783
- Pth1r (parathyroid hormone 1 receptor): (TS22, RNA in situ) PMID:10465785
- Fgfr2 (fibroblast growth factor receptor 2): (TS22, RNA in situ) PMID:8393815
- Ofcc1 (orofacial cleft 1 candidate 1): (TS22, RNA in situ) PMID:19766735
- Ihh (Indian hedgehog): (TS22, RNA in situ) PMID:18651652; (TS22, RNA in situ) PMID:10072783; 1 more
- Fgf2 (fibroblast growth factor 2): (TS22, RNA in situ) PMID:16123981
- Rpl10 (ribosomal protein L10): (TS22, immunohistochemistry) PMID:10234813
- Arsi (arylsulfatase i): (TS22, RNA in situ) PMID:20503373
- Hoxd9 (homeobox D9): (TS22, RNA in situ) PMID:2569970
- Col2a1 (collagen, type II, alpha 1): (TS22, immunohistochemistry) PMID:9449075; (TS22, RNA in situ) PMID:17644814
- Col10a1 (collagen, type X, alpha 1): (TS22, RNA in situ) PMID:17644814; (TS22, RNA in situ) PMID:18651652; 1 more
- Ano6 (anoctamin 6): (TS22, knock-in reporter) PMID:22936354
- Sulf2 (sulfatase 2): (TS22, RNA in situ) PMID:20503373
- Hoxa11 (homeobox A11): (TS22, knock-in reporter) PMID:31320650
- Esr1 (estrogen receptor 1 (alpha)): (TS22, immunohistochemistry) PMID:18513276
- Cytl1 (cytokine-like 1): (TS22, RNA in situ) PMID:17644814
- Wnt5a (WNT family member 5A): (TS22, RNA in situ) PMID:10021340
- Dipk2a (divergent protein kinase domain 2A): (TS22, RNA in situ) PMID:18651652
- Gas2 (growth arrest specific 2): (TS22, immunohistochemistry) PMID:10049561
- Cnpy4 (canopy FGF signaling regulator 4): (TS22, RNA in situ) PMID:35504891
- Runx2 (runt related transcription factor 2): (TS22, RNA in situ) PMID:10495271
